Gene list: Nipple
Species: Homo sapiens
Database: Enrichr library Jensen TISSUES
Set type: genes or proteins expressed in a tissue or cell type
Resource: http://tissues.jensenlab.org/

Genes (11):
- ALG6 (ALG6 alpha-1,3-glucosyltransferase)
- ALX1 (ALX homeobox 1)
- DHX34 (DExH-box helicase 34)
- EXT2 (exostosin glycosyltransferase 2)
- P4HTM (prolyl 4-hydroxylase, transmembrane)
- PMM2 (phosphomannomutase 2)
- POLK (DNA polymerase kappa)
- SNN (stannin)
- STEEP1 (STING1 ER exit protein 1)
- TM6SF1 (transmembrane 6 superfamily member 1)
- VRTN (vertebrae development associated)
